Phenotype: increased CD4-negative, CD25-positive NK T cell number
Species: Mus musculus
Database: Mouse Genome Informatics, Mammalian Phenotype annotations of single-gene genotypes
Description: increase in the number of CD4-negative NK T cells expressing the activation marker CD25
Identifier: MP:0013886
Parent terms: is a increased CD4-negative NK T cell number; is a abnormal CD4-negative, CD25-positive NK T cell number

Genes whose perturbation gives this phenotype (3):
- Adrb3 (adrenergic receptor, beta 3): Adrb3<em1(IMPC)Krb>/Adrb3<em1(IMPC)Krb>
- Pdgfc (platelet-derived growth factor, C polypeptide): Pdgfc<tm1b(EUCOMM)Hmgu>/Pdgfc<+>
- Pip4p1 (phosphatidylinositol-4,5-bisphosphate 4-phosphatase 1): Pip4p1<em1(IMPC)Ccpcz>/Pip4p1<em1(IMPC)Ccpcz>
